Organism: Homo sapiens
Source: PTMsigDB
Category: kinase substrate sites curated by PhosphoSitePlus

Substrates and sites (24):
- AKT1 (AKT serine/threonine kinase 1): S473; T308
- ASB8 (ankyrin repeat and SOCS box containing 8): S17
- CDK2AP1 (cyclin dependent kinase 2 associated protein 1): S46
- DDX3X (DEAD-box helicase 3 X-linked): S102
- ESR1 (estrogen receptor 1): S167
- FAF1 (Fas associated factor 1): S556
- FERMT2 (FERM domain containing kindlin 2): S159
- FOXO3 (forkhead box O3): S644
- GSK3A (glycogen synthase kinase 3 alpha): S21
- HTT (huntingtin): S13
- IKBKE (inhibitor of nuclear factor kappa B kinase subunit epsilon): T501
- IRF1 (interferon regulatory factor 1): S219; S215; S221
- IRF3 (interferon regulatory factor 3): S386; S398; S402; S396
- IRF7 (interferon regulatory factor 7): S477; S479; S471; S472
- NFATC1 (nuclear factor of activated T cells 1): S324; S151; S161; S117
- NFKBIA (NFKB inhibitor alpha): S32; S36
- PBXIP1 (PBX homeobox interacting protein 1): S147
- PELI1 (pellino E3 ubiquitin protein ligase 1): T80; T288; S293; S76
- RELA (RELA proto-oncogene, NF-kB subunit): S536; S468
- RIGI (RNA sensor RIG-I): S855
- STAT2 (signal transducer and activator of transcription 2): T404
- TRAF2 (TNF receptor associated factor 2): S11
- XIAP (X-linked inhibitor of apoptosis): S430
- YAP1 (Yes1 associated transcriptional regulator): S419

Kinase: IKKE/IKBKE
